syndromic X-linked intellectual disability Claes-Jensen type
Saccharomyces cerevisiae S288C, Alliance of Genome Resources disease annotations

A syndromic X-linked intellectual disability characterized by severe intellectual deficit associated with variable clinical manifestations including spasticity, cryptorchidism, maxillary hypoplasia, alopecia areata, epilepsy, short stature, impaired speech and behavioral problems that has material basis in mutation in the KDM5C gene on chromosome Xp11.

Identifier: DOID:0060809
Synonyms: KDM5C-related condition; KDM5C-related disorder; MRXS16; MRXSCJ; MRXSJ; syndromic X-linked intellectual developmental disorder 16
Parent terms: is a syndromic X-linked intellectual disability; is a X-linked recessive disease
Evidence codes: IEA electronic annotation

Associated genes (1):
- JHD2 (histone demethylase): implicated via orthology, IEA based on KDM5C (Hsa), Kdm5 (Dme), Kdm5c (Mmu)
